# beta-alanine transport

Organism: Danio rerio
Source: Gene Ontology annotations
Aspect: biological process
Evidence codes: IBA biological aspect of ancestor

The directed movement of beta-alanine, 3-aminopropanoic acid, into, out of or within a cell, or between cells, by means of some agent such as a transporter or pore.

Genes annotated directly (1):
- slc6a14 (solute carrier family 6 member 14): involved in, IBA

Identifier: GO:0001762
Parent terms: is a neutral amino acid transport; is a carboxylic acid transport; is a nitrogen compound transport
